Organism: Mus musculus (genes given as human orthologs)
Source: Harmonizome dataset SILAC Phosphoproteomics Signatures of Differentially Phosphorylated Proteins for Drugs
Set type: drug perturbation
Association: protein-drug associations by differential phosphorylation of protein following treatment of cells with drug
Measurement: protein phosphorylation by SILAC

Increased phosphorylation (1087):
AAK1 AARSD1 AATF ABCF1 ABI1 ABI2 ABL2 ABLIM1 ABRAXAS1 ACACA ACIN1 ACLY ADD1 ADD3 ADNP AEBP2 AFDN AGAP1 AGFG1 AHCTF1 AHNAK AKAP10 AKAP13 AKIRIN2 AKT1
AKT1S1 ALAD ALKBH5 ALS2 AMPD2 AMPD3 ANAPC1 ANKRD17 ANP32B AP3B1 APBB2 APLF ARFGAP1 ARFGAP2 ARFGEF1 ARFGEF2 ARFIP1 ARGLU1 ARHGAP1 ARHGAP21 ARHGAP32 ARHGAP35 ARHGAP5 ARHGAP6 ARHGDIA
ARHGEF10L ARHGEF11 ARHGEF28 ARHGEF40 ARHGEF7 ARID4A ARL6IP4 ARMC1 ARMC10 ARPC1B ASAP1 ASAP2 ASPSCR1 ATAD2 ATF2 ATF7 ATG16L1 ATG2B ATRX ATXN2 ATXN2L BAD BAG3 BAIAP2 BAIAP2L1
BAZ2A BCAR1 BCKDHA BCL2L13 BCL9 BCL9L BCLAF1 BCR BET1 BICC1 BIN1 BIRC6 BLTP3B BMI1 BMS1 BNIP2 BOD1L1 BRAF BRCA1 BRD7 BRD8 BRWD1 BSG C10orf88 C11orf58
C1orf52 C2CD5 C8orf33 CACTIN CALM2 CAMK2G CAMSAP1 CAMSAP2 CAP1 CAPZA2 CASC3 CASP3 CASP7 CASP8AP2 CAST CAVIN2 CBL CBX3 CBX4 CBX5 CBX8 CC2D1B CCDC43 CCDC88A CCDC92
CCNK CCNL1 CCNL2 CCNT1 CCT8 CD2AP CD2BP2 CD44 CDC26 CDC37 CDC42EP1 CDC42EP4 CDC42EP5 CDC5L CDCA2 CDCA3 CDK1 CDK12 CDK16 CDK17 CDK18 CDKN2AIP CDV3 CEBPZ CENPV
CEP170 CEP170B CEP55 CEP97 CERT1 CFDP1 CFL1 CFL2 CGN CGNL1 CHAF1B CHAMP1 CHD1 CHD4 CHD8 CHEK1 CHERP CHTF18 CIBAR1 CIC CKAP2 CKAP4 CKAP5 CLASP1 CLIP1
CLSPN CLUH CNOT12 CNOT2 CNPY2 COBLL1 COIL CPD CPEB4 CRIP2 CRK CRTC2 CRTC3 CSNK1E CSTF3 CTDP1 CTIF CTNNA1 CTNNB1 CTNND1 CTR9 CTTN CTTNBP2NL CUX1 CWC27
CXADR CYLD CYSRT1 DAXX DBNL DCAF1 DCP2 DDX20 DDX27 DDX42 DDX46 DDX51 DDX55 DENND4C DENND5B DEPTOR DHX16 DIDO1 DIP2B DKC1 DLGAP4 DLGAP5 DMWD DMXL1 DNAJC2
DNAJC5 DNM1L DNMT1 DNTTIP2 DOCK1 DOCK5 DOCK7 DOP1A DPF2 DPYSL2 DSP DST DSTN DTD1 DTX2 DUSP16 DYNC1LI1 EAF1 EDC4 EEF2 EGFR EHBP1L1 EI24 EIF1 EIF2B5
EIF2S2 EIF3B EIF3C EIF3D EIF3J EIF4A3 EIF4B EIF4EBP1 EIF4ENIF1 EIF4G1 EIF4G3 EIF4H EIF5B EIF6 ELOA EMD EMG1 EML3 EML4 ENSA EPB41 EPB41L1 EPB41L2 EPHA2 EPHB4
EPS15 EPS15L1 EPS8L2 ERBIN ERCC6L ERF ESAM ESF1 ESYT2 ETHE1 ETL4 ETV6 EXOC1 F11R FAM193A FAM76B FAM91A1 FARP1 FAT1 FBL FBXO30 FHIP1B FHIP2A FHOD1 FKBP15
FKBP3 FLNA FLNC FLRT1 FNBP1L FNBP4 FOSL2 FOXK1 FRA10AC1 FRMD4B FTSJ3 FXR1 FXR2 G3BP1 GAB1 GAPVD1 GATAD2B GBF1 GCFC2 GFPT2 GIGYF1 GIGYF2 GINS2 GIT1 GMEB2
GMIP GNL3 GOLGA3 GOLGA5 GOLGB1 GORASP2 GPHN GPN1 GPRC5C GPSM2 GRAMD2B GRB7 GRK2 GTF2F1 GTF3C4 GTSE1 H1-2 HAUS6 HCFC1 HCK HDAC4 HDAC6 HDGF HDGFL2 HDLBP
HEATR3 HELLS HIRIP3 HJURP HLA-A HMGA1 HMGN1 HMGXB4 HNRNPA1 HNRNPA2B1 HNRNPA3 HNRNPAB HNRNPC HNRNPH1 HNRNPK HNRNPLL HNRNPU HNRNPUL2 HP1BP3 HS1BP3 HSF1 HSP90AA1 HSP90AB1 HSPA4 HSPB8
HTATSF1 IBTK IFI35 IFITM2 IFITM3 IFT54 IKBKB INCENP ING4 INPP5E INTS12 INTS13 INTS6 IQSEC1 IRF2BP1 IRF2BP2 IRF2BPL IRF3 IRS1 IRS2 ITGB4 ITPKB ITPR3 ITPRID2 IVNS1ABP
IWS1 JADE3 JAG1 JPT1 JPT2 JUN KANK1 KANK2 KANSL1 KAT7 KDM1A KDM3B KIF20A KIF20B KIF21A KIF23 KIF2C KIF3A KIF4A KIF5B KIFAP3 KLC1 KLC2 KLC3 KLF16
KLHL6 KMT2A KNOP1 KPNA3 KRT18 KRT20 KRT8 KSR1 LARP1 LARP4 LARP7 LASP1 LATS1 LBR LEMD2 LEMD3 LEO1 LIG3 LIMD1 LIMK2 LIPE LLPH LMBRD2 LMNA LMNB1
LMO7 LNPK LPP LRP1 LRRC41 LRRC8A LRRFIP1 LRRFIP2 LSM14B LSR LTBP4 LTV1 LUC7L LUC7L2 LUZP1 LYSMD3 MACIR MAP1S MAP2K4 MAP3K2 MAP3K20 MAP3K3 MAP4 MAP4K4 MAP7D1
MAPK1 MAPK10 MAPK14 MAPK3 MAPRE2 MARCKS MARF1 MARK2 MARK3 MARS1 MAST2 MAST4 MATR3 MAVS MBD3 MBD5 MCM2 MCM3 MCM4 MCM6 MCRIP2 MCRS1 MDC1 MDN1 MED1
MED14 MED15 MED24 MELK MEPCE METAP2 METTL1 MFAP1 MFF MIA2 MIA3 MIDEAS MINDY1 MINK1 MKI67 MLF2 MLLT6 MOB1B MORC3 MPHOSPH10 MRE11 MRTFA MRTFB MTDH MTF1
MTFR1L MTMR3 MTSS1 MTUS1 MTUS2 MUS81 MXRA8 MYBBP1A MYC MYG1 MYH10 MYH9 MYO18A MYO1E MYO9B N4BP2L2 NAB2 NASP NAV1 NBN NCAPD2 NCAPH NCBP1 NCOA3 NCOA5
NCOR1 NCOR2 NDRG3 NECAP2 NEDD4 NEDD4L NEK9 NELFA NELFE NEO1 NF1 NFATC2IP NFIC NFKB1 NFRKB NFX1 NHERF1 NHSL1 NHSL3 NIFK NIPBL NMD3 NMNAT1 NMT1 NMT2
NOC2L NOL10 NOL4L NOLC1 NOM1 NOP2 NOP56 NOPCHAP1 NPAT NPM1 NPM3 NSD2 NSFL1C NSUN2 NUCB1 NUCKS1 NUCLEOLIN NUDC NUFIP1 NUFIP2 NUMA1 NUP133 NUP153 NUP188 NUP205
NUP214 NUP35 NUP50 NUP93 NUP98 NUSAP1 NVL OPTN OSBP OSBPL11 OTUD4 OTUD7B PA2G4 PABIR1 PABPN1 PAK2 PALLD PAN3 PAPOLA PARD3 PARD6B PAWR PAXBP1 PBX2 PCBP1
PCBP2 PCIF1 PCM1 PCNP PDAP1 PDCD4 PDCL3 PDIA6 PDLIM7 PDS5B PDXDC1 PDZD8 PEA15 PEAK1 PELP1 PEX1 PEX14 PEX19 PFAS PFKFB3 PHACTR4 PHAX PHC3 PHF14 PHLDB1
PHLDB2 PICK1 PID1 PIGB PIKFYVE PIP4P2 PITPNB PJA1 PJA2 PKN2 PKP4 PLCB3 PLCG1 PLCH1 PLEC PLEKHA1 PLEKHA5 PLEKHA6 PLEKHA7 PLEKHG2 PLEKHG3 PLEKHM1 PLXNB3 PML PNISR
PNN POLA1 POLA2 POLR1F POLR2A PPFIA1 PPFIBP1 PPHLN1 PPIL4 PPIP5K2 PPP1R10 PPP1R12A PPP1R12C PPP1R13L PPP1R18 PPP2R5D PPP4R2 PPP4R3A PPP6R3 PRKAA1 PRKAB1 PRKAB2 PRKD2 PRKD3 PRKRA
PRP4K PRPF3 PRPF38A PRPF40A PRR12 PRRC2A PRRC2B PRRC2C PRUNE2 PSD4 PSIP1 PSMD11 PSRC1 PTMA PTPN1 PTPN12 PTPN21 PTPRJ PUM1 PUM2 PURB PUS10 PXN PYM1 R3HDM2
RAB11FIP1 RAB11FIP5 RAB3GAP1 RAB3IP RAB7A RAB9A RABEP1 RABEPK RACGAP1 RAD18 RAD51AP1 RAI14 RALGAPA2 RALY RANBP2 RANBP3 RANBP9 RANGAP1 RAVER1 RB1CC1 RBBP6 RBL1 RBM10 RBM14 RBM15
RBM17 RBM25 RBM3 RBM33 RBM39 RBM6 RBM7 RBM8A RBMX REEP3 RELCH REPS1 RFC1 RFX1 RFX7 RHBDF2 RICTOR RIF1 RIN1 RIN2 RIPK1 RNASEH2A RNF168 RNF20 RNF8
RNMT ROCK2 RPL13 RPL24 RPL30 RPL37 RPL6 RPL7 RPLP2 RPRD1B RPRD2 RPS10 RPS17 RPS2 RPS20 RPS3 RPS6KA1 RPS6KA3 RPS6KA4 RPTOR RRAD RRP1 RRP9 RSF1 RSL1D1
RSRC2 RTKN RTN4 SACK1H SAFB2 SALL1 SAMD4B SAP30BP SAV1 SBNO1 SCAF4 SCRIB SDC2 SEC22B SERBP1 SET SETD2 SF3A1 SF3B1 SF3B2 SFR1 SFSWAP SGSM3 SGTA SH2B1
SH3BP4 SH3GL1 SH3KBP1 SH3PXD2B SHC1 SHROOM3 SHTN1 SIK2 SIK3 SIN3A SIPA1L1 SKA3 SLAIN2 SLC16A1 SLC16A10 SLC1A5 SLC20A2 SLC26A2 SLC33A1 SLC35H1 SLC38A2 SLC4A1AP SLC4A4 SLC4A7 SLC7A7
SLIRP SLK SLMAP SLTM SLX9 SMAP2 SMARCA4 SMARCAD1 SMARCC1 SMARCC2 SMCR8 SMG6 SMG9 SMN1 SMTN SNAP23 SNIP1 SNRNP200 SNTB1 SNTB2 SNX16 SNX17 SNX2 SNX5 SNX7
SORBS2 SOS1 SPAG9 SPATA13 SPATS2 SPECC1L SPEN SPIRE2 SPRED1 SPRY4 SPTAN1 SPTBN1 SQSTM1 SRA1 SRGAP2 SRM SRPK2 SRRM1 SRRM2 SRRT SRSF10 SRSF11 SRSF2 SSB SSBP3
SSH3 STAMBPL1 STIM1 STK11IP STK24 STK3 STK4 STMN1 STON1 STRIP1 STRN STRN3 STRN4 STXBP5 SUB1 SUGP1 SUN1 SUPT5H SUPT6H SVIL SYNE2 SYNPO SYNRG TAB2 TAB3
TAF3 TAF7 TAGLN2 TAMALIN TAOK1 TASOR TBC1D1 TBC1D25 TBC1D4 TBX3 TCEAL5 TCF20 TCF4 TCIRG1 TCOF1 TDP1 TFAP4 TFE3 TFEB TFIP11 THRAP3 THUMPD1 THUMPD3 TICRR TJAP1
TJP1 TJP2 TLE6 TLK1 TLK2 TMCC2 TMEM106B TMEM115 TMEM230 TMEM245 TMEM63B TMOD3 TMPO TMSB10 TNS1 TNS2 TNS3 TOM1 TOP1 TOP2A TOR1AIP1 TOX4 TP53BP1 TP53BP2 TPD52L2
TPR TPX2 TRA2A TRA2B TRAF7 TRAM1 TRAPPC14 TRAPPC8 TRIM2 TRIM24 TRIM28 TRIO TRIOBP TRIP10 TRIP11 TRIP12 TRIP6 TRMT1 TRRAP TSC2 TSC22D2 TSC22D4 TSLIG2 TSR3 TTC7A
TTI1 TTLL12 TUBA1B TUT4 TUT7 TXLNA U2AF2 UACA UBA1 UBA2 UBA52 UBAP1 UBAP2 UBAP2L UBE2J1 UBE2O UBR4 UBR5 UBXN7 UFL1 UGDH ULK1 URI1 USP10 USP15
USP39 USP48 UTP15 UTP18 VAMP8 VAPB VCF1 VCL VIM VPS26B VTI1B WASF2 WBP11 WDCP WDHD1 WDR20 WDR43 WDR55 WDR62 WDR70 WDR75 WIPF2 WIZ WNK1 XPO4
XRCC6 YAP1 YBX1 YBX3 YTHDC2 YTHDF1 YWHAE YY1 ZC3H11A ZC3H13 ZC3H14 ZC3H8 ZC3HAV1 ZC3HC1 ZCCHC8 ZDHHC5 ZFC3H1 ZFHX3 ZFP36L1 ZFR ZMYM2 ZMYM4 ZMYND8 ZNF106 ZNF462
ZNF503 ZNF569 ZNF598 ZNF687 ZNF7 ZNRF2 ZRANB2 ZUP1 ZW10 ZWINT ZYX ZZZ3

Decreased phosphorylation (95):
ELF1, ARRB1, PCGF6, USP4, SPIDR, REXO1, DDX1, DUSP7, LVRN, IFT38, PSMD4, CHD2, UBE2T, UCK2, ZNF608, NOL9, MIER3, ACTC1, MTA3, RFTN1, ARFIP2, PSMF1, YWHAZ, RASA3, VPS51,
BNIP3, MTHFD1, ZZEF1, LYSMD2, MRPL23, SUFU, SORD, SRP14, CNPY4, NT5C3A, NECTIN1, SOD1, RAPGEF3, CHFR, PTPRG, BCLAF3, SPHK2, HYPK, ZRANB3, CDK4, SPRY1, CNOT3, IFIH1, ETV3, ARHGAP45,
INO80C, BACC1, TRAPPC10, POLDIP3, C19orf47, APRT, LRP4, MAGI3, ZCCHC9, PTPRC, FEZ2, MLX, APOBR, MCRIP1, HNF1B, IGHMBP2, SDC1, NOAZFP, FBXW8, DGKQ, SCAND3, QARS, NR2C2AP, NME2, TMEM176B,
MDH1, API5, LGR5, TXNL1, TULP3, ERRFI1, POF1B, EIF2AK3, GOLM1, EPN3, PWWP2B, RNF187, SLC23A2, SLC9A6, FAF1, CES5A, SH3BP1, ZNF281, AFTPH, SIK1

Gene set: 10min_PPase_inhibitors vs ctrl_Hepa1-6 (Mouse) [18846507]
Study: PMID:18846507
